Disease: proteinuria
Species: Rattus norvegicus
Database: Rat Genome Database disease ontology annotations
Description: A kidney disease that is characterized by the presence of excess proteins in the urine.
Identifier: DOID:576
Synonyms: proteinurias
Parent terms: is a kidney disease; is a Urination Disorders; is a Urological Manifestations
Child terms with annotated genes: Donnai-Barrow syndrome (1); nephrosis (201); hemoglobinuria (8); Albuminuria (80); Chronic Benign Proteinuria (1); Imerslund-Grasbeck Syndrome (3)
Evidence codes: IAGP association of genotype and phenotype; IDA direct assay; IEP expression pattern; IMP mutant phenotype; ISO sequence orthology

Genes annotated directly (140):
- Ace (angiotensin I converting enzyme): severity, ISO PMID:10193250 | treatment, IMP PMID:10844603
- Add2 (adducin 2): ISO PMID:19838659
- Add3 (adducin 3): IMP PMID:32029431
- Ager (advanced glycosylation end product-specific receptor): susceptibility, ISO PMID:12606536
- Agt (angiotensinogen): ISO from CTD PMID:12937228
- Agtr1a (angiotensin II receptor, type 1a): IMP PMID:20042458; ISO from CTD PMID:17021606
- Alb (albumin): ISO from CTD PMID:1011057; ISO PMID:8677191
- Alox5ap (arachidonate 5-lipoxygenase activating protein): ISO from CTD PMID:12649539
- Anks6 (ankyrin repeat and sterile alpha motif domain containing 6): IAGP PMID:7933831
- Anks6<PKD>: IAGP PMID:7933831
- Apoe (apolipoprotein E): ISO from ClinVar PMID:10432380; ISO from CTD PMID:20842518
- B2m (beta-2 microglobulin): ISO PMID:17634209; ISO from CTD PMID:33857584
- Bicc1 (BicC family RNA binding protein 1): ISO from ClinVar PMID:25741868
- C6 (complement C6): IDA PMID:2672823
- Cacna1h (calcium voltage-gated channel subunit alpha1 H): ISO from ClinVar PMID:25741868
- Cd40lg (CD40 ligand): ISO from ClinVar PMID:25741868
- Cd55 (CD55 molecule (Cromer blood group)): IMP PMID:12427125
- Cd8a (CD8 subunit alpha): ISO PMID:9713350
- Cdc73 (cell division cycle 73): ISO from ClinVar PMID:25741868
- Cfh (complement factor H): IEP PMID:22815489
- Clcn5 (Cl-/H+ antiporter 5): ISO from CTD PMID:15719255; ISO from ClinVar PMID:15895257
- Clcnkb (chloride voltage-gated channel Kb): ISO from ClinVar PMID:20810575
- Clu (clusterin): treatment, IEP PMID:18274700
- Col4a3 (collagen type IV alpha 3 chain): ISO from ClinVar PMID:25741868
- Col4a4 (collagen type IV alpha 4 chain): ISO from ClinVar PMID:11375996
- Col4a5 (collagen type IV alpha 5 chain): ISO from ClinVar PMID:10561141 | onset, IMP PMID:34675305
- Col4a5<em1Matsu>: onset, IMP PMID:34675305
- Col4a5<em2Matsu>: onset, IMP PMID:34675305
- Col4a5<em3Matsu>: onset, IMP PMID:34675305
- Crebbp (CREB binding lysine acetyltransferase): ISO from ClinVar PMID:25741868
- Ctsb (cathepsin B): ISO from CTD PMID:3669494
- Ctsl (cathepsin L): ISO from CTD PMID:3669494
- Cubn (cubilin): ISO from ClinVar PMID:15024727
- Cxcl10 (C-X-C motif chemokine ligand 10): IMP PMID:16382022
- Cybb (cytochrome b-245 beta chain): ISO from CTD PMID:20116427
- Cyp11b3 (cytochrome P450, family 11, subfamily b, polypeptide 3): ISO from ClinVar PMID:25741868
- Dgke (diacylglycerol kinase epsilon): ISO from ClinVar PMID:23274426
- Dhcr7 (7-dehydrocholesterol reductase): ISO from ClinVar PMID:25741868
- Dnase1 (deoxyribonuclease 1): ISO from CTD PMID:22479529
- Dpp4 (dipeptidylpeptidase 4): ISO from CTD PMID:2880436
- F7 (coagulation factor VII): ISO PMID:509177
- Fas (Fas cell surface death receptor): ISO from CTD PMID:26590112
- Fga (fibrinogen alpha chain): ISO from ClinVar PMID:25741868
- Fras1 (Fraser extracellular matrix complex subunit 1): ISO from ClinVar PMID:25741868
- Gatm (glycine amidinotransferase): ISO from ClinVar PMID:25741868
- Gusb (glucuronidase, beta): ISO from CTD PMID:2880436
- Havcr1 (hepatitis A virus cellular receptor 1): IEP PMID:16467126; ISO from CTD PMID:19225054
- Hif1a (hypoxia inducible factor 1 subunit alpha): IEP PMID:31784544
- Hnf1b (HNF1 homeobox B): ISO from ClinVar PMID:19639018
- Hr (HR, lysine demethylase and nuclear receptor corepressor): IMP PMID:21325752
- Icam1 (intercellular adhesion molecule 1): IEP PMID:22681549
- Ifnb1 (interferon beta 1): ameliorates, IDA PMID:17942968
- Ifng (interferon gamma): ISO from CTD PMID:3091246
- Il1rn (interleukin 1 receptor antagonist): ISO PMID:12138282; ISO from CTD PMID:9370186
- Il6 (interleukin 6): ISO PMID:19377212
- Inf2 (inverted formin 2): ISO from ClinVar PMID:20023659
- Itgb4 (integrin subunit beta 4): ISO from ClinVar PMID:25741868
- Kcnj10 (potassium inwardly-rectifying channel, subfamily J, member 10): ISO from ClinVar PMID:19426954
- Klf11 (KLF transcription factor 11): ISO from ClinVar PMID:25741868
- Lamb2 (laminin subunit beta 2): IMP PMID:21511833
- Lep (leptin): ISO from CTD PMID:25205467
- Lepr (leptin receptor): IAGP PMID:20159938; IMP PMID:27465994; ISO from CTD PMID:36066211
- Lepr<em2Mcwi>: IMP PMID:27465994
- Lepr<fa>: IAGP PMID:20159938
- Lmx1b (LIM homeobox transcription factor 1 beta): ISO from CTD PMID:19147669
- Lrp2 (LDL receptor related protein 2): ISO from ClinVar PMID:25741868
- Mafb (MAF bZIP transcription factor B): ISO from ClinVar PMID:25741868
- Med12 (mediator complex subunit 12): ISO from ClinVar PMID:25741868
- Mgat5 (alpha-1,6-mannosylglycoprotein 6-beta-N-acetylglucosaminyltransferase): IAGP PMID:21257920
- Mme (membrane metallo-endopeptidase): ISO from ClinVar PMID:25741868
- Mmp2 (matrix metallopeptidase 2): ameliorates, IMP PMID:37643020
- Mmp2<em2Mcwi>: ameliorates, IMP PMID:37643020
- Mpv17 (mitochondrial inner membrane protein MPV17): ISO from CTD PMID:18818194
- mt-Atp6 (ATP synthase 6, mitochondrial): ISO from ClinVar PMID:25741868
- Muc16 (mucin 16, cell surface associated): ISO from CTD PMID:12169874
- Myh9 (myosin, heavy chain 9): ISO PMID:21910715; ISO from ClinVar PMID:25741868 | disease progression, ISO PMID:20200500
- Myo1e (myosin IE): ISO from ClinVar PMID:28492532
- Ncf2 (neutrophil cytosolic factor 2): IMP PMID:22326221 | ameliorates, IMP PMID:22326221
- Ncf2<em1Mcwi>: IMP PMID:22326221 | ameliorates, IMP PMID:22326221
- Nck1 (NCK adaptor protein 1): ISO from CTD PMID:19443634
- Nck2 (NCK adaptor protein 2): ISO from CTD PMID:19443634
- Nckap5 (NCK-associated protein 5): IAGP PMID:21257920
- Nherf1 (NHERF family PDZ scaffold protein 1): ISO from ClinVar PMID:25741868
- Notch2 (notch receptor 2): ISO from ClinVar PMID:16773578
- Notch3 (notch receptor 3): ISO from ClinVar PMID:25741868
- Nphp4 (nephrocystin 4): ISO from ClinVar PMID:25741868
- Nphs1 (NPHS1 adhesion molecule, nephrin): ISO PMID:12039968
- Nphs2 (NPHS2 stomatin family member, podocin): IDA PMID:15882266; ISO from ClinVar PMID:11805166
- Nppb (natriuretic peptide B): IMP PMID:26063669
- Nr4a1 (nuclear receptor subfamily 4, group A, member 1): ISO from CTD PMID:24722447
- Nup107 (nucleoporin 107): ISO from ClinVar PMID:25558065
- Ofd1 (Ofd1 centriole and centriolar satellite protein): ISO from ClinVar PMID:16783569
- Optn (optineurin): IEP PMID:25096716
- Pak1 (p21 (RAC1) activated kinase 1): ISO from CTD PMID:20071462
- Pak2 (p21 (RAC1) activated kinase 2): ISO from CTD PMID:20071462
- Pax2 (paired box 2): ISO from ClinVar PMID:20221250
- Pbx1 (PBX homeobox 1): ISO from ClinVar PMID:25741868
- Pkd1 (polycystin 1, transient receptor potential channel interacting): ISO from ClinVar PMID:17582161
- Pla2g7 (phospholipase A2 group VII): ISO PMID:10430976
- Pomc (proopiomelanocortin): ISO from CTD PMID:4368615
- Pon1 (paraoxonase 1): ISO PMID:9591753
- Ppara (peroxisome proliferator activated receptor alpha): ISO from CTD PMID:16054168
- Psme2-ps1 (proteasome activator subunit 2, pseudogene 1): IAGP PMID:21257920
- Ptgs2 (prostaglandin-endoperoxide synthase 2): ISO from CTD PMID:19643929
- Rab38 (RAB38, member RAS oncogene family): IAGP PMID:15758045
- Ren (renin): ISO from CTD PMID:2046802
- Rhoa (ras homolog family member A): ISO from CTD PMID:19955829
- Rrm2b (ribonucleotide reductase regulatory TP53 inducible subunit M2B): ISO from ClinVar PMID:21951382
- RT1-Ba (RT1 class II, locus Ba): ISO from CTD PMID:11436868
- RT1-Db1 (RT1 class II, locus Db1): ISO from CTD PMID:11436868
- Samd9 (sterile alpha motif domain containing 9): ISO from ClinVar PMID:25741868
- Scarb2 (scavenger receptor class B, member 2): ISO from ClinVar PMID:25741868
- Scnn1a (sodium channel epithelial 1 subunit alpha): ISO from CTD PMID:11752024
- Sdc1 (syndecan 1): IEP PMID:16622173
- Serpina1 (serpin family A member 1): IEP PMID:11239198
- Slc26a3 (solute carrier family 26 member 3): ISO from ClinVar PMID:18847625
- Slc38a8 (solute carrier family 38, member 8): ISO from ClinVar PMID:25741868
- Slc9a1 (solute carrier family 9 member A1): IMP PMID:31250553
- Snrpd1 (small nuclear ribonucleoprotein D1 polypeptide): IDA PMID:16418806
- Sod1 (superoxide dismutase 1): ISO from CTD PMID:2273594
- Sorcs1 (sortilin-related VPS10 domain containing receptor 1): IMP PMID:23780848
- Sorcs1<em1Mcwi>: IMP PMID:23780848
- Spp1 (secreted phosphoprotein 1): ISO from CTD PMID:11972865
- Tctn2 (tectonic family member 2): ISO from ClinVar PMID:17576681
- Tgfb1 (transforming growth factor, beta 1): ISO from CTD PMID:12937228 | ameliorates, IMP PMID:23249995
- Tlr9 (toll-like receptor 9): ISO PMID:22787315; ISO PMID:23467932
- Tmem163 (transmembrane protein 163): IAGP PMID:21257920
- Tmem67 (transmembrane protein 67): IAGP PMID:11095650
- Tmem67<wpk>: IAGP PMID:11095650
- Trpc6 (transient receptor potential cation channel, subfamily C, member 6): IEP PMID:31784544; ISO PMID:23385000
- Tsc1 (TSC complex subunit 1): ISO from ClinVar PMID:25741868
- Tuba1c-ps1 (tubulin, alpha 1C, pseudogene 1): IAGP PMID:21257920
- Umod (uromodulin): ISO from ClinVar PMID:12414825
- Vegfa (vascular endothelial growth factor A): ISO from CTD PMID:22808199
- Vipas39 (VPS33B interacting protein, apical-basolateral polarity regulator, spe-39 homolog): ISO from ClinVar PMID:20190753
- Vtn (vitronectin): IMP PMID:9621282
- Vwf (von Willebrand factor): ISO from ClinVar PMID:16985174
- Wdr19 (WD repeat domain 19): ISO from ClinVar PMID:23683095
- Wt1 (WT1 transcription factor): ISO from ClinVar PMID:15665984
- Zeb2 (zinc finger E-box binding homeobox 2): IEP PMID:31784544

Genes annotated directly: ISO from ClinVar (7):
Cd46, Col7a1, Sin3a, Prmt7, Ep300, Foxd2, Pros1

Further genes annotated to more specific terms (209):
A2m, Acat1, Acmsd, Actr2, Adm, Agxt, Akr1b1, Alg1, Alms1, Alox12, Alox5, Amn, Angpt1, Angpt2, Anln, Anxa5, Apoa1, Apob, Apoc2, Apoc3, Arhgap24, Arhgdia, Avil, Axdnd1, Baiap2,
Bglap, Bmp7, C3, C5, Casp1, Casr, Cat, Cblif, Ccl1, Ccl11, Ccl4, Ccl7, Cd2, Cd36, Cd38, Cd59b, Cdkn1a, Cfi, Cfl1, Ciita, Cnksr2, Col1a1, Col4a1, Col4a2, Coq2,
Coq8b, Cp, Cpb2, Crb2, Crp, Csf1, Cst3, Ctns, Cttn, Cx3cl1, Cx3cr1, Cxcr4, Cyp11a1, Cyp11b2, Cyp27b1, Cyp3a18, Cyp3a9, Daam2, Ddc, Ddit3, Des, Dgat1, Dhtkd1, Dicer1, Dkc1,
Drd1, Ece1, Edn1, Ednra, Ednrb, Emp2, Eng, Epo, F2, F3, Fat1, Fbn1, Fgf2, Gata3, Ggt1, Gnaq, Gon7, Gp1ba, Gpam, Gpc5, Gpx1, Gpx3, Gpx4, Guca2b, Hadhb,
Hpse, Hsd11b2, Igf1, Igfals, Il13, Il17a, Il1b, Il2, Il4, Il5, Ins2, Itga3, Itgb2, Itsn1, Itsn2, Jak2, Kank2, Kank4, Kcnj1, Kirrel1, Kirrel2, Lage3, Lama5, Lgals1, Lipc,
Magi2, Mir130a, Mir145, Mir155, Mir322, Mmp1, Mmp9, Mthfr, Nek8, Nes, Nfkbia, Nos1, Nos1ap, Nppa, Nr3c1, Nr4a1m1Mcwi, Nup133, Nup160, Nup205, Nup85, Nup93, Osgep, Pdpn, Pdss2, Piga,
Pigt, Plce1, Podxl, Ppargc1a, Ppp2r5d, Pth, Ptpro, Ptpru, Pycard, Rab38<em1Mcwi>, Rag1, Rag1<em1Mcwi>, Rag1<em2Mcwi>, Retn, RT1-Bb, Runx2, Scnn1b, Scnn1g, Serpinc1, Serpine1, Serpinf1, Sgpl1, Sh2b3, Sh2b3<em1Mcwi>, Shc1,
Shc1<em4Mcwi>, Slc35f1, Smad1, Smarcal1, Soat2, Sod2, Spink1, Srebf2, Star, Stat6, Synpo, Tbc1d8b, Tf, Tfpi, Tmem63c, Tnf, Tnfrsf11b, Tnfrsf13b, Tns2, Tp53rka, Tprkb, Trpc3, Trpc5, Tslp, Ttc21b,
Vcam1, Vim, Vldlr, Wdr4, Wdr73, Xdh, Xpo5, Yrdc, Zfp592
